diabetes mellitus (part 2 of 2)
Danio rerio, Alliance of Genome Resources disease annotations

A glucose metabolism disease that is characterized by chronic hyperglycaemia with disturbances of carbohydrate, fat and protein metabolism resulting from defects in insulin secretion, insulin action, or both.

Identifier: DOID:9351
Synonyms: diabetes
Parent terms: is a endocrine system disease; is a glucose metabolism disease
Child terms with annotated genes: Donohue syndrome (2); maturity-onset diabetes of the young (25); microcephaly, epilepsy, and diabetes syndrome (2); thiamine-responsive megaloblastic anemia syndrome (3); pancreatic hypoplasia-diabetes-congenital heart disease syndrome (1); Woodhouse-Sakati syndrome (1); gestational diabetes (76); prediabetes syndrome (20); neonatal diabetes mellitus (18); Diabetes Complications (297); type 2 diabetes mellitus (719); type 1 diabetes mellitus (251)
Further genes annotated only to more specific terms: 540
Evidence codes: IEA electronic annotation; TAS traceable author statement

Associated genes, continued:
- igfbp1a: marker via orthology, IEA based on Igfbp1 (Rno)
- igfbp1b: marker via orthology, IEA based on Igfbp1 (Rno)
- igfbp2a: marker via orthology, IEA based on Igfbp2 (Rno)
- igfbp2b: marker via orthology, IEA based on Igfbp2 (Rno)
- igfbp3: marker via orthology, IEA based on Igfbp3 (Rno)
- igfbp5a: marker via orthology, IEA based on Igfbp5 (Rno)
- ikbkb: implicated via orthology, IEA based on Ikbkb (Rno)
- il10: marker via orthology, IEA based on IL10 (Hsa), Il10 (Rno)
- il10rb: implicated via orthology, IEA based on Ifnar1 (Rno)
- il17a/f1: marker via orthology, IEA based on Il17a (Rno)
- il17a/f2: marker via orthology, IEA based on Il17a (Rno)
- il17a/f3: marker via orthology, IEA based on Il17a (Rno)
- il1b: marker via orthology, IEA based on Il1b (Rno)
- il1fma: implicated via orthology, IEA based on IL1RN (Hsa)
- il6: implicated via orthology, IEA based on IL6 (Hsa); IEA based on IL6 (Hsa), Il6 (Rno)
- ins: implicated via orthology, IEA based on INS (Hsa)
- insb: implicated via orthology, IEA based on INS (Hsa)
- insig2: marker via orthology, IEA based on Insig2 (Rno)
- insra: marker via orthology, IEA based on Insr (Rno) | implicated via orthology, IEA based on INSR (Hsa), InR (Dme), Insr (Rno), daf-2 (Cel)
- insrb: marker via orthology, IEA based on Insr (Rno) | implicated via orthology, IEA based on INSR (Hsa), InR (Dme), Insr (Rno), daf-2 (Cel)
- irs2a: marker via orthology, IEA based on Irs2 (Rno)
- itga2.2 (integrin subunit alpha 2, tandem duplicate 2): implicated via orthology, IEA based on ITGA2 (Hsa)
- itga2.3: implicated via orthology, IEA based on ITGA2 (Hsa)
- itga3a: marker via orthology, IEA based on Itga3 (Rno)
- itga3b: marker via orthology, IEA based on Itga3 (Rno)
- itgb1a (integrin subunit beta 1a): marker via orthology, IEA based on Itgb1 (Rno)
- itgb1b: marker via orthology, IEA based on Itgb1 (Rno)
- itgb1b.1: marker via orthology, IEA based on Itgb1 (Rno)
- itgb1b.2: marker via orthology, IEA based on Itgb1 (Rno)
- itgb3a: marker via orthology, IEA based on Itgb3 (Rno)
- itgb3b: marker via orthology, IEA based on Itgb3 (Rno)
- kcna2b (potassium voltage-gated channel subfamily A member 2b): marker via orthology, IEA based on Kcna2 (Rno)
- kcnj11: marker via orthology, IEA based on Kcnj11 (Rno) | implicated via orthology, IEA based on KCNJ11 (Hsa)
- kcnma1a: marker via orthology, IEA based on Kcnma1 (Rno)
- kcnma1b: marker via orthology, IEA based on Kcnma1 (Rno)
- kcnmb2a (potassium calcium-activated channel subfamily M alpha 2a): marker via orthology, IEA based on Kcnmb1 (Rno)
- kdr: marker via orthology, IEA based on Kdr (Rno)
- khk: marker via orthology, IEA based on Khk (Rno)
- kif1aa: marker via orthology, IEA based on Kif1a (Rno)
- kif1ab: marker via orthology, IEA based on Kif1a (Rno)
- kif5ba: marker via orthology, IEA based on Kif5b (Rno)
- kita: marker via orthology, IEA based on Kit (Rno)
- kmt5c: marker via orthology, IEA based on Kmt5c (Rno)
- lcn15: marker via orthology, IEA based on Lcn2 (Rno)
- lct (lactase): implicated via orthology, IEA based on Lct (Rno)
- ldlra: marker via orthology, IEA based on Ldlr (Rno)
- ldlrb: marker via orthology, IEA based on Ldlr (Rno)
- lectin: implicated via orthology, IEA based on Reg1a (Rno)
- lepa: implicated via orthology, IEA based on Lep (Rno)
- lgals3a: marker via orthology, IEA based on Lgals3 (Rno)
- lgals3b: marker via orthology, IEA based on Lgals3 (Rno)
- lipca: marker via orthology, IEA based on Lipc (Rno)
- litaf: marker via orthology, IEA based on Litaf (Rno)
- lpcat1: marker via orthology, IEA based on Lpcat1 (Rno)
- lpin1b: marker via orthology, IEA based on Lpin1 (Rno)
- lpla: marker via orthology, IEA based on Lpl (Rno)
- lrp1aa: implicated via orthology, IEA based on Lrp1 (Rno)
- lrp1ab: implicated via orthology, IEA based on Lrp1 (Rno)
- lrp2a: marker via orthology, IEA based on Lrp2 (Rno)
- ltbp1: marker via orthology, IEA based on Ltbp1 (Rno)
- mafaa: marker via orthology, IEA based on Mafa (Rno)
- map2k6: marker via orthology, IEA based on Map2k6 (Rno)
- map3k8: marker via orthology, IEA based on Map3k8 (Rno)
- mapk1: implicated via orthology, IEA based on Mapk1 (Rno)
- mapk3: implicated via orthology, IEA based on Mapk3 (Rno)
- maptb: implicated via orthology, IEA based on Mapt (Rno)
- max: implicated via orthology, IEA based on mxl-3 (Cel)
- mbpb: implicated via orthology, IEA based on Mbp (Rno)
- mdm2: marker via orthology, IEA based on Mdm2 (Rno)
- mef2aa: marker via orthology, IEA based on Mef2a (Rno)
- mef2ca: marker via orthology, IEA based on Mef2c (Rno)
- mef2cb: marker via orthology, IEA based on Mef2c (Rno)
- met: marker via orthology, IEA based on Met (Rno)
- mfn2: marker via orthology, IEA based on Mfn2 (Rno)
- mhc1uba (major histocompatibility complex class I UBA): implicated via orthology, IEA based on HFE (Hsa)
- mhc1uma: implicated via orthology, IEA based on HFE (Hsa)
- mhc1zba: implicated via orthology, IEA based on HFE (Hsa)
- mhc1zca: implicated via orthology, IEA based on HFE (Hsa)
- mhc1zda: implicated via orthology, IEA based on HFE (Hsa)
- mhc1zea: implicated via orthology, IEA based on HFE (Hsa)
- mhc1zfa: implicated via orthology, IEA based on HFE (Hsa)
- mhc1zja: implicated via orthology, IEA based on HFE (Hsa)
- mir126a: marker via orthology, IEA based on MIR126 (Hsa)
- mir142a: marker via orthology, IEA based on MIR142 (Hsa)
- mir142b: marker via orthology, IEA based on MIR142 (Hsa)
- mir223: marker via orthology, IEA based on MIR223 (Hsa)
- mmp30: marker via orthology, IEA based on MMP3 (Hsa)
- mmp9: marker via orthology, IEA based on Mmp9 (Rno)
- mpx: marker via orthology, IEA based on Mpo (Rno)
- mt-cyb: marker via orthology, IEA based on Mt-cyb (Rno)
- mt-nd4l: implicated via orthology, IEA based on MT-ND4L (Hsa)
- mthfr: implicated via orthology, IEA based on MTHFR (Hsa) | marker via orthology, IEA based on Mthfr (Rno)
- mtor: implicated via orthology, IEA based on MTOR (Hsa), Mtor (Rno)
- mtr: marker via orthology, IEA based on Mtr (Rno)
- myca (MYC proto-oncogene, bHLH transcription factor a): marker via orthology, IEA based on Myc (Rno)
- mycb: marker via orthology, IEA based on Myc (Rno)
- nampt4.1: marker via orthology, IEA based on Nampt (Rno)
- ncf2: implicated via orthology, IEA based on Ncf2 (Rno)
- ndufs3: marker via orthology, IEA based on Ndufs3 (Rno)
- nefmb: marker via orthology, IEA based on Nefm (Rno)
- nfe2l2a: marker via orthology, IEA based on Nfe2l2 (Rno)
- nfkb2: marker via orthology, IEA based on Nfkb2 (Rno)
- nfkbiab: implicated via orthology, IEA based on Nfkbia (Rno)
- ngfa: marker via orthology, IEA based on Ngf (Rno)
- ngfb: marker via orthology, IEA based on Ngf (Rno)
- ngfrb: marker via orthology, IEA based on Ngfr (Rno)
- nos1: implicated via orthology, IEA based on Nos1 (Rno)
- nos2a: marker via orthology, IEA based on Nos2 (Rno)
- nos2b: marker via orthology, IEA based on Nos2 (Rno)
- npc1l1: marker via orthology, IEA based on Npc1l1 (Rno)
- nppb: marker via orthology, IEA based on NPPB (Hsa)
- npy: marker via orthology, IEA based on Npy (Rno)
- npy1r: marker via orthology, IEA based on Npy1r (Rno)
- nr0b2b: marker via orthology, IEA based on Nr0b2 (Rno)
- nr1h4: marker via orthology, IEA based on Nr1h4 (Rno)
- nr3c1: marker via orthology, IEA based on Nr3c1 (Rno)
- nt5e: marker via orthology, IEA based on Nt5e (Rno)
- ntd5: marker via orthology, IEA based on APOH (Hsa)
- ntrk2a: marker via orthology, IEA based on Ntrk2 (Rno)
- ntrk3b: marker via orthology, IEA based on Ntrk3 (Rno)
- ogg1: marker via orthology, IEA based on Ogg1 (Rno)
- ogt.1: implicated via orthology, IEA based on Ogt (Rno), ogt-1 (Cel)
- oprk1: marker via orthology, IEA based on Oprk1 (Rno)
- osbp: implicated via orthology, IEA based on Osbp (Rno)
- oxct1a: marker via orthology, IEA based on Oxct1 (Rno)
- oxct1b: marker via orthology, IEA based on Oxct1 (Rno)
- pck1: implicated via orthology, IEA based on Pck1 (Rno)
- pcsk1: marker via orthology, IEA based on Pcsk1 (Rno)
- pcsk2: marker via orthology, IEA based on Pcsk2 (Rno)
- pde3a: marker via orthology, IEA based on Pde3a (Rno)
- pde5ab: implicated via orthology, IEA based on Pde5a (Rno)
- pdgfba: marker via orthology, IEA based on Pdgfb (Rno)
- pdgfbb: marker via orthology, IEA based on Pdgfb (Rno)
- pdgfrb: marker via orthology, IEA based on Pdgfrb (Rno)
- pdp2: marker via orthology, IEA based on Pdp2 (Rno)
- pdx1: implicated, TAS (sa280) PMID:26384018; TAS (sa280) PMID:39580550; TAS PMID:35840638 | marker via orthology, IEA based on Pdx1 (Rno) | implicated via orthology, IEA based on PDX1 (Hsa), Pdx1 (Rno)
- pdyn: marker via orthology, IEA based on Pdyn (Rno)
- pecam1b: marker via orthology, IEA based on Pecam1 (Rno)
- pemt: marker via orthology, IEA based on Pemt (Rno)
- pgfa: marker via orthology, IEA based on Pgf (Rno)
- pik3r1 (phosphoinositide-3-kinase, regulatory subunit 1 (alpha)): marker via orthology, IEA based on Pik3r1 (Rno)
- pklr: marker via orthology, IEA based on Pklr (Rno)
- plcg1: marker via orthology, IEA based on Plcg1 (Rno)
- plex9.2: marker via orthology, IEA based on Trex2 (Rno)
- pln1: marker via orthology, IEA based on Pln (Rno)
- pnpla3: implicated via orthology, IEA based on atgl-1 (Cel)
- pon1 (paraoxonase 1): implicated via orthology, IEA based on PON1 (Hsa)
- pparaa: implicated via orthology, IEA based on Ppara (Mmu)
- pparab: implicated via orthology, IEA based on Ppara (Mmu)
- ppardb: marker via orthology, IEA based on Ppard (Rno)
- pparg: marker via orthology, IEA based on Pparg (Rno)
- ppargc1a: marker via orthology, IEA based on Ppargc1a (Rno)
- ppat: marker via orthology, IEA based on Ppat (Rno)
- prkaa1: implicated via orthology, IEA based on Prkaa1 (Rno)
- prkcba (protein kinase C, beta a): marker via orthology, IEA based on Prkcb (Rno)
- prkcbb: marker via orthology, IEA based on Prkcb (Rno)
- prkcda: marker via orthology, IEA based on Prkcd (Rno)
- prkcdb: marker via orthology, IEA based on Prkcd (Rno)
- prkci: marker via orthology, IEA based on Prkci (Rno)
- prkg1a (protein kinase cGMP-dependent 1a): marker via orthology, IEA based on Prkg1 (Rno)
- prkra (protein kinase, interferon-inducible double stranded RNA dependent activator): marker via orthology, IEA based on Prkra (Rno)
- prom1a: implicated via orthology, IEA based on Prom1 (Rno)
- prom1b (prominin 1 b): implicated via orthology, IEA based on Prom1 (Rno)
- psmb9a: marker via orthology, IEA based on Psmb9 (Rno)
- ptena: marker via orthology, IEA based on Pten (Rno)
- ptenb: marker via orthology, IEA based on Pten (Rno)
- ptgdsa: marker via orthology, IEA based on Lcn2 (Rno)
- ptgdsb.2: marker via orthology, IEA based on Lcn2 (Rno)
- ptgis: marker via orthology, IEA based on Ptgis (Rno)
- ptgs1: marker via orthology, IEA based on Ptgs1 (Rno)
- ptgs2a: marker via orthology, IEA based on Ptgs2 (Rno)
- ptgs2b: marker via orthology, IEA based on Ptgs2 (Rno)
- ptpn1: marker via orthology, IEA based on PTPN1 (Hsa)
- ptpn22: implicated via orthology, IEA based on PTPN22 (Hsa)
- ptprda (protein tyrosine phosphatase receptor type Da): implicated via orthology, IEA based on PTPRD (Hsa)
- ptprdb: implicated via orthology, IEA based on PTPRD (Hsa)
- ptprnb: implicated via orthology, IEA based on ida-1 (Cel)
- ptprub: marker via orthology, IEA based on Ptpru (Rno)
- pygma: implicated via orthology, IEA based on Pygm (Rno)
- pygmb: implicated via orthology, IEA based on Pygm (Rno)
- qdpra: marker via orthology, IEA based on Qdpr (Rno)
- qdprb.1: marker via orthology, IEA based on Qdpr (Rno)
- qdprb.2: marker via orthology, IEA based on Qdpr (Rno)
- qdprb.4: marker via orthology, IEA based on Qdpr (Rno)
- ramp2: marker via orthology, IEA based on Ramp2 (Rno)
- rasgrf1: marker via orthology, IEA based on Rasgrf1 (Rno)
- rela: marker via orthology, IEA based on Rela (Rno)
- rfx6: implicated via orthology, IEA based on RFX6 (Hsa)
- rgn: marker via orthology, IEA based on Rgn (Rno)
- rhoaa: implicated via orthology, IEA based on Rhoa (Rno)
- rhoab: implicated via orthology, IEA based on Rhoa (Rno)
- rhoac (ras homolog gene family, member Ac): implicated via orthology, IEA based on Rhoa (Rno)
- rhoca (ras homolog family member Ca): implicated via orthology, IEA based on Rhoa (Rno)
- rhocb: implicated via orthology, IEA based on Rhoa (Rno)
- rpe65a (retinoid isomerohydrolase RPE65 a): marker via orthology, IEA based on Rpe65 (Rno)
- rpe65b: marker via orthology, IEA based on Rpe65 (Rno)
- rpe65c: marker via orthology, IEA based on Rpe65 (Rno)
- ryr2a: implicated via orthology, IEA based on Ryr2 (Rno)
- ryr2b: implicated via orthology, IEA based on Ryr2 (Rno)
- s100b: marker via orthology, IEA based on S100b (Rno)
- s100p: marker via orthology, IEA based on Kcnmb1 (Rno)
- scap: marker via orthology, IEA based on Scap (Rno)
- scd (stearoyl-CoA desaturase (delta-9-desaturase)): marker via orthology, IEA based on Scd (Rno)
- scdb: marker via orthology, IEA based on Scd (Rno)
- scp2a: marker via orthology, IEA based on Scp2 (Rno)
- sele: implicated via orthology, IEA based on Selp (Rno)
- selp: implicated via orthology, IEA based on Selp (Rno)
- serpina7: marker via orthology, IEA based on SERPINA7 (Hsa)
- serpinc1: implicated via orthology, IEA based on Serpinc1 (Rno)
- serpine1: implicated via orthology, IEA based on Serpine1 (Rno)
- serpinf1: marker via orthology, IEA based on Serpinf1 (Rno)
- shbg: marker via orthology, IEA based on SHBG (Hsa)
- si (sucrase-isomaltase): marker via orthology, IEA based on Si (Rno)
- si:ch211-125e6.11: implicated via orthology, IEA based on Reg1a (Rno)
- si:ch211-125e6.12: implicated via orthology, IEA based on Reg1a (Rno)
- si:ch211-125e6.13: implicated via orthology, IEA based on Reg1a (Rno)
- si:ch211-125e6.14: implicated via orthology, IEA based on Reg1a (Rno)
- si:ch211-125e6.5: implicated via orthology, IEA based on Reg1a (Rno)
- si:ch211-140m22.7: marker via orthology, IEA based on Atp5pf (Rno)
- si:ch73-208g10.1: marker via orthology, IEA based on Icam1 (Rno)
- si:ch73-236c18.3: marker via orthology, IEA based on GGT1 (Hsa), Ggt1 (Rno)
- si:ch73-59p9.2: marker via orthology, IEA based on GGT1 (Hsa), Ggt1 (Rno)
- si:dkey-222h21.12 (si:dkey-222h21.12): marker via orthology, IEA based on GGT1 (Hsa), Ggt1 (Rno)
- si:dkey-22n8.3: marker via orthology, IEA based on Atp5pf (Rno)
- si:dkey-239j18.2: marker via orthology, IEA based on Ctsl (Rno)
- si:dkey-241l7.2: implicated via orthology, IEA based on Reg1a (Rno)
- si:dkey-241l7.4: implicated via orthology, IEA based on Reg1a (Rno)
- si:dkey-241l7.5: implicated via orthology, IEA based on Reg1a (Rno)
- si:dkey-241l7.6: implicated via orthology, IEA based on Reg1a (Rno)
- si:dkey-30c15.12: marker via orthology, IEA based on CDH1 (Hsa)
- si:dkey-63b1.1: marker via orthology, IEA based on Bdkrb2 (Rno)
- si:dkey-78a14.4: implicated via orthology, IEA based on NAT2 (Hsa)
- si:dkey-78a14.5: implicated via orthology, IEA based on NAT2 (Hsa)
- si:rp71-1f1.5: implicated via orthology, IEA based on NAT2 (Hsa)
- si:zfos-411a11.2: marker via orthology, IEA based on Cyp2b1 (Rno) | implicated via orthology, IEA based on CYP2C9 (Hsa)
- slc19a2: implicated via orthology, IEA based on SLC19A2 (Hsa)
- slc1a3a (solute carrier family 1 member 3a): marker via orthology, IEA based on Slc1a3 (Rno)
- slc1a3b (solute carrier family 1 member 3b): marker via orthology, IEA based on Slc1a3 (Rno)
- slc22a2: implicated via orthology, IEA based on Slc22a1 (Rno) | marker via orthology, IEA based on Slc22a2 (Rno)
- slc28a1 (solute carrier family 28 member 1): implicated via orthology, IEA based on Slc28a2 (Rno)
- slc29a1a (solute carrier family 29 member 1a): marker via orthology, IEA based on Slc29a1 (Rno)
- slc29a1b: marker via orthology, IEA based on Slc29a1 (Rno)
- slc2a1a: marker via orthology, IEA based on SLC2A1 (Hsa), Slc2a1 (Rno)
- slc2a1b: marker via orthology, IEA based on SLC2A1 (Hsa)
- slc2a2: marker via orthology, IEA based on Slc2a2 (Rno)
- slc2a3a: marker via orthology, IEA based on SLC2A3 (Hsa), Slc2a3 (Rno)
- slc2a3b: marker via orthology, IEA based on SLC2A3 (Hsa), Slc2a3 (Rno)
- slc37a4a (solute carrier family 37 member 4a): marker via orthology, IEA based on Slc37a4 (Rno)
- slc37a4b: marker via orthology, IEA based on Slc37a4 (Rno)
- slc38a2: marker via orthology, IEA based on Slc38a2 (Rno)
- slc8a1a: marker via orthology, IEA based on Slc8a1 (Rno)
- slc8a1b (solute carrier family 8 member 1b): marker via orthology, IEA based on Slc8a1 (Rno)
- slc9a1a: implicated via orthology, IEA based on Slc9a1 (Rno)
- slc9a1b: implicated via orthology, IEA based on Slc9a1 (Rno)
- slc9a3.1 (solute carrier family 9 member A3, tandem duplicate 1): implicated via orthology, IEA based on Slc9a3 (Rno)
- slc9a3.2: implicated via orthology, IEA based on Slc9a3 (Rno)
- smad1: marker via orthology, IEA based on Smad1 (Rno)
- smarca4a: marker via orthology, IEA based on Smarca4 (Rno)
- smpd1: implicated via orthology, IEA based on Smpd1 (Rno)
- smtla: marker via orthology, IEA based on GH1 (Hsa)
- smtlb: marker via orthology, IEA based on GH1 (Hsa)
- soat2: implicated via orthology, IEA based on Soat2 (Rno)
- socs3a: marker via orthology, IEA based on Socs3 (Rno)
- socs3b (suppressor of cytokine signaling 3b): marker via orthology, IEA based on Socs3 (Rno)
- sod1: marker via orthology, IEA based on Sod1 (Rno)
- sod2: marker via orthology, IEA based on Sod2 (Rno)
- sod3a: implicated via orthology, IEA based on SOD3 (Hsa)
- sod3b: implicated via orthology, IEA based on SOD3 (Hsa)
- sox2: marker via orthology, IEA based on Sox2 (Rno)
- spp1: implicated via orthology, IEA based on Spp1 (Rno)
- srd5a2a: marker via orthology, IEA based on Srd5a2 (Rno)
- srd5a2b: marker via orthology, IEA based on Srd5a2 (Rno)
- srebf1: marker via orthology, IEA based on Srebf1 (Rno)
- sstr5 (somatostatin receptor 5): marker via orthology, IEA based on Sstr5 (Rno)
- star: marker via orthology, IEA based on Star (Rno)
- stat1a: implicated via orthology, IEA based on Stat1 (Rno)
- stat3: marker via orthology, IEA based on Stat3 (Rno)
- stat5a: implicated via orthology, IEA based on Stat5b (Rno)
- stat5b: implicated via orthology, IEA based on Stat5b (Rno)
- stra6: marker via orthology, IEA based on Stra6 (Rno)
- tcf7l2: implicated via orthology, IEA based on TCF7L2 (Hsa)
- tdo2a: marker via orthology, IEA based on Tdo2 (Rno)
- tdo2b: marker via orthology, IEA based on Tdo2 (Rno)
- tert: marker via orthology, IEA based on Tert (Rno)
- tfpia: marker via orthology, IEA based on TFPI (Hsa)
- tgfb1a: marker via orthology, IEA based on TGFB1 (Hsa), Tgfb1 (Rno)
- tgfb1b: marker via orthology, IEA based on TGFB1 (Hsa)
- tgfb2: marker via orthology, IEA based on Tgfb2 (Rno)
- th (tyrosine hydroxylase): marker via orthology, IEA based on Th (Rno)
- thbs1a: implicated via orthology, IEA based on Thbs1 (Rno)
- timm44: marker via orthology, IEA based on Timm44 (Rno)
- tjp1a: marker via orthology, IEA based on Tjp1 (Rno)
- tjp1b: marker via orthology, IEA based on Tjp1 (Rno)
- tlr4ba: marker via orthology, IEA based on TLR4 (Hsa), Tlr4 (Rno) | implicated via orthology, IEA based on TLR4 (Hsa)
- tnca: marker via orthology, IEA based on Tnc (Rno)
- tncb: marker via orthology, IEA based on Tnc (Rno)
- tnfa: marker via orthology, IEA based on Tnf (Rno)
- tnfrsf1a (tumor necrosis factor receptor superfamily, member 1a): marker via orthology, IEA based on Tnfrsf1a (Rno)
- tnfrsf1b: implicated via orthology, IEA based on TNFRSF1B (Hsa)
- tnfsf10: marker via orthology, IEA based on Tnfsf10 (Rno) | implicated via orthology, IEA based on TNFSF10 (Hsa)
- tnfsf10l: implicated via orthology, IEA based on TNFSF10 (Hsa)
- tomm40: marker via orthology, IEA based on Tomm40 (Rno)
- tomm40l: marker via orthology, IEA based on Tomm40 (Rno)
- tomm70: marker via orthology, IEA based on Tomm70 (Rno)
- tp53 (tumor protein p53): marker via orthology, IEA based on Tp53 (Rno)
- tp63 (tumor protein p63): marker via orthology, IEA based on Tp63 (Rno)
- tpi1a: marker via orthology, IEA based on Tpi1 (Rno)
- tpi1b: marker via orthology, IEA based on Tpi1 (Rno)
- trpc1: marker via orthology, IEA based on Trpc1 (Rno)
- tsc2: marker via orthology, IEA based on Tsc2 (Rno)
- twnk: marker via orthology, IEA based on Twnk (Rno)
- txn2 (thioredoxin 2): marker via orthology, IEA based on Txn2 (Rno)
- txna (thioredoxin a): marker via orthology, IEA based on Txn1 (Rno)
- txnb: marker via orthology, IEA based on Txn1 (Rno)
- txnipa: marker via orthology, IEA based on Txnip (Rno)
- uchl5: marker via orthology, IEA based on Uchl5 (Rno)
- uck2a: marker via orthology, IEA based on Uck2 (Rno)
- uck2b: marker via orthology, IEA based on Uck2 (Rno)
- ucp2: marker via orthology, IEA based on Ucp2 (Rno)
- ucp3: marker via orthology, IEA based on Ucp3 (Rno) | implicated via orthology, IEA based on UCP3 (Hsa)
- ugt2a1: marker via orthology, IEA based on Ugt2b1 (Rno)
- ugt2a5: marker via orthology, IEA based on Ugt2b1 (Rno)
- uprt: marker via orthology, IEA based on Uprt (Rno)
- vcam1b: marker via orthology, IEA based on Vcam1 (Rno)
- vdac1: marker via orthology, IEA based on Vdac1 (Rno)
- vdra: implicated via orthology, IEA based on VDR (Hsa)
- vdrb: implicated via orthology, IEA based on VDR (Hsa)
- vegfaa: marker via orthology, IEA based on Vegfa (Rno)
- vegfab: marker via orthology, IEA based on Vegfa (Rno)
- vim: marker via orthology, IEA based on VIM (Hsa)
- viml: marker via orthology, IEA based on VIM (Hsa)
- vldlr: marker via orthology, IEA based on Vldlr (Rno)
- vwf: marker via orthology, IEA based on Vwf (Rno)
- wfs1a: implicated via orthology, IEA based on WFS1 (Hsa); IEA based on Wfs1 (Rno)
- wfs1b: implicated via orthology, IEA based on WFS1 (Hsa)
- zgc:101040: implicated via orthology, IEA based on NAT2 (Hsa)
- zgc:103601: implicated via orthology, IEA based on NAT2 (Hsa)
- zgc:113828: marker via orthology, IEA based on SERPINA7 (Hsa)
- zgc:153704: marker via orthology, IEA based on Lcn2 (Rno)
- zgc:153993: marker via orthology, IEA based on Bax (Rno)
- zgc:172053: implicated via orthology, IEA based on Reg1a (Rno)
- zgc:174153: marker via orthology, IEA based on Ctsl (Rno)
- zgc:174154: marker via orthology, IEA based on Ctsl (Rno)
- zgc:174855 (zgc:174855): marker via orthology, IEA based on Ctsl (Rno)
